Rna methyltransferases (RNAMT)
Drosophila melanogaster, FlyBase gene groups

Identifier: FBgg0001156
Parent terms: subgroup of Methyltransferases (METH)
Child terms with annotated genes: Mrna methyltransferases (MRNAMT) (3); Trna methyltransferases (TRNAMT) (22); Rrna methyltransferases (RRNAMT) (18); Unclassified rna methyltransferases (RNAMT-U) (8)

Mrna methyltransferases (MRNAMT) (3):
Rnmt, Mettl3, CG7544

Trna methyltransferases (TRNAMT) (22):
CG1074 CG11109 CG12822 CG14618 CG17807 CG18048 CG18596 CG18853 CG32281 CG34195 CG3808 CG4045 CG9386 fid Mettl2 Mt2 Nsun2 rswl Trm1 Trm7-32 Trm7-34 Trmt61

Rrna methyltransferases (RRNAMT) (18):
- CG10903 (uncharacterized protein)
- CG14100 (uncharacterized protein)
- mtTFB2 (mitochondrial transcription factor B2)
- Mrm2 (Mitochondrial rRNA methyltransferase 2)
- l(2)10685 (lethal (2) 10685)
- CG8545 (uncharacterized protein)
- mtTFB1 (Mitochondrial Transcription Factor B1)
- CG7137 (uncharacterized protein)
- CG12863 (uncharacterized protein)
- CG14683 (uncharacterized protein)
- Mettl5 (Methyltransferase like 5)
- Nsun5 (Nop2/Sun-like domain containing protein 5)
- CG3527 (uncharacterized protein)
- CG10909 (uncharacterized protein)
- CG12128 (uncharacterized protein)
- CG11837 (uncharacterized protein)
- CG8939 (uncharacterized protein)
- Fib (Fibrillarin)

Unclassified rna methyltransferases (RNAMT-U) (8):
aft bin3 CG11342 CG1239 Cmtr1 Hen1 Mettl4 Tgs1
